# GOBP_NON_PROTEINOGENIC_AMINO_ACID_BIOSYNTHETIC_PROCESS

Organism: Homo sapiens
Source: MSigDB 2026.2.Hs, GO biological process

non-proteinogenic amino acid biosynthetic process

Members (11):
ALDH18A1, ATP2B4, CAD, CPS1, DAO, DPYD, GAD1, GAD2, OTC, SRR, UPB1

Exact source: GO:0170043
